Organism: Rattus norvegicus
Source: Gene Ontology annotations
Aspect: biological process
Evidence codes: IEA electronic annotation; ISO sequence orthology

Genes annotated directly (1):
- Slc4a7 (solute carrier family 4 member 7): involved in, ISO

Genes annotated directly: involved in, IEA (4):
- Cmpk1 (cytidine/uridine monophosphate kinase 1)
- Umps (uridine monophosphate synthetase)
- Ctps1 (CTP synthase 1)
- Ctps2 (CTP synthase 2)

Further genes annotated to more specific terms (29):
ENSRNOG00000062879 Dctd Nme6 Dtymk Dck Upp2 Rrm2 Nme2 Ak9 Rrm1 Nme1 Nme7 Cad Uckl1 Nme5 Uprt Upp1 Uck2 Dhodh Nme3 Tyms Cdadc1 Uck1 Nme4 Cda
Shmt1 Tbpl1 Dut Cmpk2

GO term: pyrimidine nucleotide biosynthetic process
The chemical reactions and pathways resulting in the formation of a pyrimidine nucleotide, a compound consisting of nucleoside (a pyrimidine base linked to a deoxyribose or ribose sugar) esterified with a phosphate group at either the 3' or 5'-hydroxyl group of the sugar.
Identifier: GO:0006221
Synonyms: pyrimidine nucleotide anabolism; pyrimidine nucleotide biosynthesis; pyrimidine nucleotide formation; pyrimidine nucleotide synthesis
Parent terms: is a pyrimidine nucleotide metabolic process; is a nucleotide biosynthetic process; is a pyrimidine-containing compound biosynthetic process
Child terms with annotated genes: pyrimidine ribonucleotide biosynthetic process (23); pyrimidine deoxyribonucleotide biosynthetic process (12); pyrimidine nucleotide salvage (7)
